Organism: Homo sapiens
Source: Harmonizome dataset GO Biological Process Annotations
Set type: biological process
Association: gene-biological process associations from curated gene annotations
Measurement: association by literature curation

Genes (14):
- GATA3 (GATA binding protein 3)
- HLA-E (major histocompatibility complex, class I, E)
- IFNA2 (interferon alpha 2)
- IFNL1 (interferon lambda 1)
- IL33 (interleukin 33)
- IL4 (interleukin 4)
- IRF4 (interferon regulatory factor 4)
- LEF1 (lymphoid enhancer binding factor 1)
- PAEP (progestagen associated endometrial protein)
- PRKCZ (protein kinase C zeta)
- RARA (retinoic acid receptor alpha)
- SCGB1A1 (secretoglobin family 1A member 1)
- TNFRSF21 (TNF receptor superfamily member 21)
- TNFSF4 (TNF superfamily member 4)

Gene list: regulation of interleukin-13 production
Any process that modulates the frequency, rate, or extent of interleukin-13 production. (Gene Ontology, GO_0032656)
Link: http://amigo.geneontology.org/amigo/term/GO:0032656
